# vesicle fusion

Organism: Homo sapiens
Source: miEAA, miRPathDB GO Biological process mature

microRNAs (4):
hsa-miR-1-3p, hsa-miR-148a-3p, hsa-miR-30a-5p, hsa-miR-5587-3p
